DUSP4
Homo sapiens, Harmonizome dataset Pathway Commons Protein-Protein Interactions

dual specificity phosphatase 4. The protein encoded by this gene is a member of the dual specificity protein phosphatase subfamily. These phosphatases inactivate their target kinases by dephosphorylating both the phosphoserine/threonine and phosphotyrosine residues. They negatively regulate members of the mitogen-activated protein (MAP) kinase superfamily (MAPK/ERK, SAPK/JNK, p38), which are associated with cellular proliferation and differentiation. Different members of the family of dual specificity phosphatases show distinct substrate specificities for various MAP kinases, different tissue distribution and subcellular localization, and different modes of inducibility of their expression by extracellular stimuli. This gene product inactivates ERK1, ERK2 and JNK, is expressed in a variety of tissues, and is localized in the nucleus. Two alternatively spliced transcript variants, encoding distinct isoforms, have been observed for this gene. In addition, multiple polyadenylation sites have been reported. [provided by RefSeq, Jul 2008] (NCBI Entrez Gene Database, 1846)

Link: http://www.ncbi.nlm.nih.gov/gene/1846
Set type: interacting protein
Association: protein-protein associations from low-throughput or high-throughput protein-protein interaction data
Measurement: association by data aggregation

Genes (11):
APP, CRMP1, GRIN1, GRIN2D, MAPK1, MAPK14, MAPK3, MAPK7, MAPK8, MAPK9, UBC
